Dpppap
Caenorhabditis elegans, WormBase anatomy annotations

Embryonic cell of pedigree Dpppap.

Identifier: WBbt:0006565
Parent terms: is a body wall muscle cell from D lineage; is a embryonic cell; is a DMR muscle

Genes expressed here (3):
- fkh-2 (Forkhead box protein fkh-2): WBPaper00004461
- hlh-1 (Myoblast determination protein 1 homolog): WBPaper00002044
- pha-1 (F-box domain-containing protein;FTH domain-containing protein): WBPaper00002047
